AZACITIDINE
Homo sapiens, DGIdb

Targets (40):
- ABL1 (ABL proto-oncogene 1, non-receptor tyrosine kinase): NCI
- AFP (alpha fetoprotein): NCI
- ALDH1A1 (aldehyde dehydrogenase 1 family member A1): DTC
- AR (androgen receptor): DTC
- ATAD5 (ATPase family AAA domain containing 5): DTC
- CBL (Cbl proto-oncogene): PharmGKB
- CD247 (CD247 molecule): NCI
- CDA (cytidine deaminase): PharmGKB
- DNMT1 (DNA methyltransferase 1): inhibitor; ChEMBL, NCI, TEND, TTD, TdgClinicalTrial
- DNMT3A (DNA methyltransferase 3 alpha): inhibitor; ChEMBL
- FLT3 (fms related receptor tyrosine kinase 3): inhibitor; CGI, JAX-CKB, MyCancerGenomeClinicalTrial
- GATA2 (GATA binding protein 2): NCI
- GGT1 (gamma-glutamyltransferase 1): NCI
- GMNN (geminin DNA replication inhibitor): DTC
- GSTP1 (glutathione S-transferase pi 1): NCI
- HBB (hemoglobin subunit beta): DTC
- HTT (huntingtin): DTC
- IDH1 (isocitrate dehydrogenase (NADP(+)) 1): CIViC, DTC, JAX-CKB
- IDH2 (isocitrate dehydrogenase (NADP(+)) 2): JAX-CKB
- IL11 (interleukin 11): NCI
- KRAS (KRas proto-oncogene, GTPase): PharmGKB
- LIF (LIF interleukin 6 family cytokine): NCI
- MGMT (O-6-methylguanine-DNA methyltransferase): NCI
- MTHFR (methylenetetrahydrofolate reductase): PharmGKB
- MYC (MYC proto-oncogene, bHLH transcription factor): NCI
- NFE2L2 (NFE2 like bZIP transcription factor 2): DTC
- NR3C1 (nuclear receptor subfamily 3 group C member 1): DTC
- NRAS (NRAS proto-oncogene, GTPase): PharmGKB
- PLAU (plasminogen activator, urokinase): NCI
- PTPN11 (protein tyrosine phosphatase non-receptor type 11): PharmGKB
- RORC (RAR related orphan receptor C): DTC
- SMAD3 (SMAD family member 3): DTC
- TAGLN (transgelin): NCI
- TET2 (tet methylcytosine dioxygenase 2): JAX-CKB
- TG (thyroglobulin): NCI
- THPO (thrombopoietin): DTC
- TP53 (tumor protein p53): DTC, JAX-CKB
- TRIT1 (tRNA isopentenyltransferase 1): NCI
- TYMS (thymidylate synthetase): PharmGKB
- XRCC1 (X-ray repair cross complementing 1): PharmGKB
